Rreb1 (ras responsive element binding protein 1)
Mus musculus, TransmiR v3, ChIP-seq

Level 1: binding at a predicted promoter (158):
mmu-mir-101c mmu-mir-12188 mmu-mir-12194 mmu-mir-12203 mmu-mir-12205 mmu-mir-124-1 mmu-mir-124-2 mmu-mir-1247 mmu-mir-124b mmu-mir-128-2 mmu-mir-129b mmu-mir-135b mmu-mir-151 mmu-mir-15a mmu-mir-16-1 mmu-mir-182 mmu-mir-183 mmu-mir-187 mmu-mir-1895 mmu-mir-1900 mmu-mir-1901 mmu-mir-1903 mmu-mir-1911 mmu-mir-193b mmu-mir-1962
mmu-mir-196a-1 mmu-mir-196b mmu-mir-203b mmu-mir-204 mmu-mir-218-1 mmu-mir-21c mmu-mir-297a-2 mmu-mir-297a-3 mmu-mir-297a-4 mmu-mir-297b mmu-mir-297c mmu-mir-3078 mmu-mir-3093 mmu-mir-3102 mmu-mir-3104 mmu-mir-322 mmu-mir-340 mmu-mir-346 mmu-mir-34b mmu-mir-34c mmu-mir-351 mmu-mir-365-1 mmu-mir-383 mmu-mir-449a mmu-mir-449b
mmu-mir-449c mmu-mir-455 mmu-mir-466a mmu-mir-466b-1 mmu-mir-466b-2 mmu-mir-466b-3 mmu-mir-466b-4 mmu-mir-466b-5 mmu-mir-466b-6 mmu-mir-466b-7 mmu-mir-466b-8 mmu-mir-466c-1 mmu-mir-466c-2 mmu-mir-466c-3 mmu-mir-466d mmu-mir-466e mmu-mir-466f-1 mmu-mir-466f-2 mmu-mir-466f-3 mmu-mir-466g mmu-mir-466h mmu-mir-466l mmu-mir-466m mmu-mir-466n mmu-mir-466o
mmu-mir-466p mmu-mir-467a-1 mmu-mir-467a-10 mmu-mir-467a-2 mmu-mir-467a-3 mmu-mir-467a-4 mmu-mir-467a-5 mmu-mir-467a-6 mmu-mir-467a-7 mmu-mir-467a-8 mmu-mir-467a-9 mmu-mir-467b mmu-mir-467c mmu-mir-467d mmu-mir-467e mmu-mir-483 mmu-mir-486a mmu-mir-503 mmu-mir-5126 mmu-mir-5135 mmu-mir-598 mmu-mir-615 mmu-mir-6241 mmu-mir-6369 mmu-mir-6405
mmu-mir-6540 mmu-mir-6546 mmu-mir-669a-1 mmu-mir-669a-10 mmu-mir-669a-11 mmu-mir-669a-12 mmu-mir-669a-2 mmu-mir-669a-3 mmu-mir-669a-4 mmu-mir-669a-5 mmu-mir-669a-6 mmu-mir-669a-7 mmu-mir-669a-8 mmu-mir-669a-9 mmu-mir-669b mmu-mir-669c mmu-mir-669d mmu-mir-669d-2 mmu-mir-669e mmu-mir-669f mmu-mir-669g mmu-mir-669h mmu-mir-669i mmu-mir-669j mmu-mir-669k
mmu-mir-669l mmu-mir-669m-1 mmu-mir-669m-2 mmu-mir-669o mmu-mir-669p-1 mmu-mir-669p-2 mmu-mir-675 mmu-mir-6906 mmu-mir-691 mmu-mir-692-2 mmu-mir-6990 mmu-mir-7005 mmu-mir-7012 mmu-mir-7025 mmu-mir-7047 mmu-mir-7117 mmu-mir-7118 mmu-mir-7213 mmu-mir-7226 mmu-mir-7227 mmu-mir-7229 mmu-mir-7243 mmu-mir-760 mmu-mir-7a-2 mmu-mir-8110
mmu-mir-8120 mmu-mir-9-1 mmu-mir-9-2 mmu-mir-96 mmu-mir-9718 mmu-mir-9b-1 mmu-mir-9b-2 mmu-mir-9b-3

Level 2: binding at a promoter supported by high-throughput data (82):
- mmu-mir-10a
- mmu-mir-10b
- mmu-mir-1199
- mmu-mir-1224
- mmu-mir-1231
- mmu-mir-124-3
- mmu-mir-1264
- mmu-mir-129-2
- mmu-mir-1298
- mmu-mir-130a
- mmu-mir-137
- mmu-mir-147
- mmu-mir-148a
- mmu-mir-186
- mmu-mir-1896
- mmu-mir-1912
- mmu-mir-193a
- mmu-mir-1948
- mmu-mir-203
- mmu-mir-29b-2
- mmu-mir-29c
- mmu-mir-3063
- mmu-mir-3064
- mmu-mir-3067
- mmu-mir-3081
- mmu-mir-3092
- mmu-mir-3095
- mmu-mir-3099
- mmu-mir-31
- mmu-mir-3103
- mmu-mir-3106
- mmu-mir-335
- mmu-mir-338
- mmu-mir-3552
- mmu-mir-375
- mmu-mir-3967
- mmu-mir-448
- mmu-mir-466q
- mmu-mir-490
- mmu-mir-5106
- mmu-mir-5123
- mmu-mir-5124a
- mmu-mir-5131
- mmu-mir-5709
- mmu-mir-5710
- mmu-mir-592
- mmu-mir-6335
- mmu-mir-6336
- mmu-mir-6368
- mmu-mir-6394
- mmu-mir-6399
- mmu-mir-6402
- mmu-mir-6539
- mmu-mir-670
- mmu-mir-688
- mmu-mir-6896
- mmu-mir-690
- mmu-mir-6901
- mmu-mir-694
- mmu-mir-6952
- mmu-mir-6963
- mmu-mir-6964
- mmu-mir-6973b
- mmu-mir-7000
- mmu-mir-7024
- mmu-mir-7026
- mmu-mir-7056
- mmu-mir-7074
- mmu-mir-7075
- mmu-mir-708
- mmu-mir-7224
- mmu-mir-763
- mmu-mir-764
- mmu-mir-7655
- mmu-mir-7657
- mmu-mir-7663
- mmu-mir-8090
- mmu-mir-8104
- mmu-mir-8106
- mmu-mir-873a
- mmu-mir-876
- mmu-mir-9-3
